Organism: Mus musculus
Source: Gene Ontology annotations
Aspect: biological process
Evidence codes: IMP mutant phenotype

Genes annotated directly (2):
- Lipa (lipase A, lysosomal acid type): acts upstream of or within, IMP PMID:29374543
- Plppr4 (phospholipid phosphatase related 4): involved in, IMP PMID:26671989

Further genes annotated to more specific terms (15):
Abcc1, Acsl1, Acsl3, Cd36, Fabp1, Rbp4, Rps6kb1, Slc27a1, Slc27a2, Slc27a4, Slc27a5, Slc27a6, Slc2a1, Spx, Stra6l

GO term: lipid import into cell
The directed movement of a lipid from outside of a cell into a cell. This may occur via transport across the plasma membrane or via endocytosis.
Identifier: GO:0140354
Parent terms: is a lipid transport
Child terms with annotated genes: long-chain fatty acid import into cell (13); vitamin A import into cell (2)
